Relations of Saccharomyces cerevisiae SRP72 in curated interaction databases, through Pathway Commons

SRP72 interacts with CCR4 (BioGRID) [PMID 29158339]; MDN1 (IntAct) [PMID 16429126]; NAB2 (BioGRID) [PMID 19840948]; RPL3 (BioGRID) [PMID 21765803]; SEN1 (IntAct) [PMID 18342605]; SRP14 (IntAct/BioGRID) [PMID 10921896, 14681587, 16429126, 16554755, 18467557]; SRP54 (IntAct/BioGRID) [PMID 10921896, 11069106, 11805826, 14681587, 16429126, 16554755]; SRP68 (IntAct/BioGRID) [PMID 10921896, 14681587, 16429126, 16554755].
SRP72 is in a complex with SRP14 (IntAct) [PMID 1655273, 14681455, 15718142, 15837181]; SRP54 (IntAct) [PMID 1655273, 14681455, 15718142, 15837181]; SRP68 (IntAct) [PMID 1655273, 14681455, 15718142, 15837181].